GO term: caffeine oxidase activity
Species: Bos taurus
Database: Gene Ontology annotations
Description: Catalysis of the reaction: caffeine + O2 + 2 H+ + 2 e- = 1,3,7-trimethyluric acid + H2O.
Identifier: GO:0034875
Parent terms: is a oxidoreductase activity, acting on CH or CH2 groups, quinone or similar compound as acceptor
Aspect: molecular function
Evidence codes: IEA electronic annotation

Genes annotated directly (1):
- CYP1A2 (cytochrome P450 family 1 subfamily A member 2): enables, IEA
